Organism: Macaca mulatta
Source: Gene Ontology annotations
Aspect: molecular function
Evidence codes: IEA electronic annotation

Genes annotated directly (3):
- HDAC1 (histone deacetylase 1): enables, IEA
- HDAC2 (histone deacetylase 2): enables, IEA
- HDAC3 (histone deacetylase 3): enables, IEA

GO term: protein lysine delactylase activity
Catalysis of the reaction: H2O + N6-lactoyl-L-lysyl-[protein] = (S)-lactate + L-lysyl-[protein].
Identifier: GO:0160216
Parent terms: is a catalytic activity, acting on a protein; is a deacylase activity
